Organism: Homo sapiens
Source: miEAA, SM2miR mature

microRNAs (6):
- hsa-let-7a-5p
- hsa-miR-16-5p
- hsa-miR-17-5p
- hsa-miR-196a-5p
- hsa-miR-21-5p
- hsa-miR-30a-5p

microRNA set: Polylysine
